PD232919
Homo sapiens, Probes & Drugs

Targets (25):
- EPHA4 (EPH receptor A4): biochemical pActivity 4.93
- HPGD (15-hydroxyprostaglandin dehydrogenase): biochemical pActivity 4.6
- TDP1 (tyrosyl-DNA phosphodiesterase 1): biochemical pActivity 5.6
- KDM4E (lysine demethylase 4E): biochemical pActivity 4.95
- ALOX15 (arachidonate 15-lipoxygenase): biochemical pActivity 4.5
- DNMT1 (DNA methyltransferase 1): biochemical pActivity 5.18
- ALDH1A1 (aldehyde dehydrogenase 1 family member A1): biochemical pActivity 4.5
- AMPC: biochemical pActivity 4.3
- MAPT (microtubule associated protein tau): biochemical pActivity 4.85
- CASP1 (caspase 1): biochemical pActivity 4.5
- POLB (DNA polymerase beta): biochemical pActivity 5.2
- APEX1 (apurinic/apyrimidinic endodeoxyribonuclease 1): biochemical pActivity 5.4
- FFP: biochemical pActivity 4.35
- NR4A1 (nuclear receptor subfamily 4 group A member 1): biochemical pActivity 5.12
- KMT2A (lysine methyltransferase 2A): biochemical pActivity 4.5
- MCL1 (MCL1 apoptosis regulator, BCL2 family member): biochemical pActivity 5.5
- GLA (galactosidase alpha): biochemical pActivity 4.55
- PTPN7 (protein tyrosine phosphatase non-receptor type 7): biochemical pActivity 5.22
- RECQL (RecQ like helicase): biochemical pActivity 4.8
- TGR: biochemical pActivity 4.4
- MEN1 (menin 1): biochemical pActivity 4.5
- HSD17B10 (hydroxysteroid 17-beta dehydrogenase 10): biochemical pActivity 4.65
- USP2 (ubiquitin specific peptidase 2): biochemical pActivity 4.5
- CASP7 (caspase 7): biochemical pActivity 4.6
- L3MBTL1 (L3MBTL histone methyl-lysine binding protein 1): biochemical pActivity 5.5
